POMT1
Homo sapiens, Harmonizome dataset Pathway Commons Protein-Protein Interactions

protein-O-mannosyltransferase 1. The protein encoded by this gene is an O-mannosyltransferase that requires interaction with the product of the POMT2 gene for enzymatic function. The encoded protein is found in the membrane of the endoplasmic reticulum. Defects in this gene are a cause of Walker-Warburg syndrome (WWS) and limb-girdle muscular dystrophy type 2K (LGMD2K). Several transcript variants encoding different isoforms have been found for this gene.[provided by RefSeq, Oct 2008] (NCBI Entrez Gene Database, 10585)

Link: http://www.ncbi.nlm.nih.gov/gene/10585
Set type: interacting protein
Association: protein-protein associations from low-throughput or high-throughput protein-protein interaction data
Measurement: association by data aggregation

Genes (3):
- NRF1 (nuclear respiratory factor 1)
- POMT2 (protein O-mannosyltransferase 2)
- UBC (ubiquitin C)
